# transcription elongation factor complex

Organism: Gallus gallus
Source: Gene Ontology annotations
Aspect: cellular component
Evidence codes: IBA biological aspect of ancestor; IEA electronic annotation

Any protein complex that interacts with RNA polymerase II to increase (positive transcription elongation factor) or reduce (negative transcription elongation factor) the rate of transcription elongation.

Genes annotated directly (3):
- EAF2 (ELL associated factor 2): part of, IBA; IEA
- ELL2 (elongation factor for RNA polymerase II 2): part of, IEA; IBA
- MLLT3 (MLLT3, super elongation complex subunit): part of, IBA; IEA

Genes annotated directly: part of, IBA (4):
- SUPT6H (SPT6 homolog, histone chaperone)
- OCLN (occludin)
- ELOF1 (elongation factor 1 homolog)
- EAF1 (ELL associated factor 1)

Genes annotated directly: part of, IEA (8):
NUFIP1, ERCC6, AFF4, ELL, ELP2, CDK9, ELP4, ICE2

Further genes annotated to more specific terms (24):
PAF1, CDC73, CTR9, LEO1, RB1, SSRP1, SUPT4H1, RTF1, CDK13, CDK12, ELOB, LOC421892, A0A8V0X2U7, NELFA, NELFE, CCNK, AFF3, CCNT2, SUPT5H, SNW1, CCNT1, MMS22L, WDR61, TCEB3

Identifier: GO:0008023
Parent terms: is a nuclear protein-containing complex; part of nucleoplasm
Child terms with annotated genes: cyclin/CDK positive transcription elongation factor complex (8); Cdc73/Paf1 complex (6); NELF complex (2); DSIF complex (2); super elongation complex (4); FACT complex (3); elongin complex (3)
